abnormality of the left ventricular outflow tract
Homo sapiens, Harmonizome dataset HPO Gene-Disease Associations

An abnormality of the outflow tract of the left ventricle. (Human Phenotype Ontology, HP_0011103)

Link: http://compbio.charite.de/hpoweb/showterm?id=HP:0011103
Set type: phenotype
Association: gene-phenotype associations by mapping disease genes to disease phenotypes
Measurement: association by data aggregation

Genes (8):
HDAC4 NKX2-5 CEP57 PTPN11 MYH7 MYLK2 CAV3 TAB2
